Organism: Rattus norvegicus
Source: Gene Ontology annotations
Aspect: molecular function
Evidence codes: IDA direct assay; IPI physical interaction

Genes annotated directly (2):
- Hspa8 (heat shock protein family A (Hsp70) member 8): enables, IPI with 15-deoxy-Delta(12,14)-prostaglandin J2 PMID:21445266
- Ptgdr2: enables, IDA PMID:12975488

GO term: prostaglandin binding
Binding to prostaglandin.
Identifier: GO:1904593
Parent terms: is a fatty acid derivative binding
